Organism: Caenorhabditis elegans
Source: GTRD 18.06
Method: at least one ChIP-seq meta-cluster of the factor in the promoter, -1000 to +100 bp from the transcription start site

Bound genes (62):
T13C5.6, T03F7.8, atad-3, chaf-2, W03C9.9, dnj-28, mex-1, F59C6.18, prp-19, K12H4.5, B0511.17, K10D2.5, akap-17A, mrps-28, ZK265.10, supr-1, ZK994.7, tasp-1, uncp-18, C51F7.4, mtcu-2, eif-3.E, C14F11.14, T06C12.16, cnk-1,
lig-4, rpl-3, K01G5.10, T03F7.14, ippk-1, C07H6.2, idhg-1, sre-23, mlcd-1, duo-3, spd-5, rps-24, Y71G12B.30, F59C6.15, Y17G7B.25, spe-48, spgt-1, rab-7, F32E10.10, nrde-2, cpsf-1, W03C9.5, F59C6.19, C04A11.t1, Y62F5A.12,
eel-1, T07F10.3, ears-2, C51F7.3, bag-1, npp-6, M01F1.9, emb-1, Y43F8C.22, Y54E10A.10, ZK994.t2, pqbp-1.2

Factor: lim-6 (LIM/homeobox protein lim-6)
